Term: ICD10:Q249
Species: Homo sapiens
Database: DISEASES (Jensen lab), knowledge channel; confidence from 1 to 5

Genes annotated directly (1):
- TFAP2B (transcription factor AP-2 beta): confidence 5, MedlinePlus

Genes annotated directly: confidence 4, UniProtKB-KW (8):
GATA6 MYH6 GATA4 CITED2 TLL1 NKX2-5 ACTC1 TBX20
